Organism: Saccharomyces cerevisiae S288C
Source: Gene Ontology annotations
Aspect: molecular function
Evidence codes: IBA biological aspect of ancestor; IDA direct assay; IEA electronic annotation; IMP mutant phenotype; NAS non-traceable author statement

Genes annotated directly (12):
- SMC5 (DNA repair ATPase SMC5): contributes to, IDA (has input YKU70; has input SMC5) PMID:15738391
- MMS21: enables, IDA (has input YKU70; has input SMC5) PMID:15738391; IMP (has input YKU70; has input SMC5) PMID:15738391; IMP (has input SNF1) PMID:24108357; IDA PMID:31765407; 2 more
- SIZ1: enables, IDA (has input CDC3) PMID:11577116; IMP (has input CDC3) PMID:11577116; IMP PMID:11587849; IDA (has input CSE4) PMID:26960795; 1 more
- NSE3 (Smc5-Smc6 complex subunit NSE3): contributes to, IDA (has input YKU70; has input SMC5) PMID:15738391
- NFI1: enables, IDA (has input CDC3) PMID:12761287; IMP (has input RFA1) PMID:23122649; IMP (has input RAD59) PMID:23122649; IMP (has input RAD52) PMID:23122649; 1 more
- SMC6 (DNA repair protein SMC6): contributes to, IDA (has input YKU70; has input SMC5) PMID:15738391
- KRE29 (Smc5-Smc6 complex subunit KRE29): contributes to, IDA (has input YKU70; has input SMC5) PMID:15738391
- CST9: enables, IDA PMID:16847351; IMP PMID:16847351; IEA; IBA
- NSE4 (Smc5-Smc6 complex subunit NSE4): contributes to, IDA (has input YKU70; has input SMC5) PMID:15738391
- NSE1 (Smc5-Smc6 complex subunit NSE1): contributes to, IDA (has input YKU70; has input SMC5) PMID:15738391
- UBC9 (E2 SUMO-conjugating protein UBC9): enables, IDA PMID:9341106; IDA PMID:9435231; IMP PMID:9435231; IEA
- NSE5 (Smc5-Smc6 complex subunit NSE5): contributes to, IDA (has input YKU70; has input SMC5) PMID:15738391

Complexes and other annotated entities (2):
- SMC5-SMC6 SUMO ligase complex: enables, NAS PMID:15738391
- Synapsis initiation complex: enables, NAS PMID:24098146

Further genes annotated to more specific terms (1):
WSS1

GO term: SUMO transferase activity
Catalysis of the transfer of SUMO from one protein to another via the reaction X-SUMO + Y = Y-SUMO + X, where both X-SUMO and Y-SUMO are covalent linkages.
Identifier: GO:0019789
Parent terms: is a ubiquitin-like protein transferase activity
Child terms with annotated genes: SUMO conjugating enzyme activity (1); SUMO ligase activity (4)
